DNA damage tolerance
Gallus gallus, Gene Ontology annotations

A process that promotes the bypass of single-stranded DNA lesions encountered by DNA polymerases during DNA replication, thereby preventing replication fork stalling and allowing completion of DNA replication without removing the damage.

Identifier: GO:0006301
Synonyms: postreplication DNA repair; postreplication repair
Parent terms: is a DNA metabolic process; is a DNA damage response; part of DNA replication
Child terms with annotated genes: translesion synthesis (15)
Aspect: biological process
Evidence codes: IBA biological aspect of ancestor; IEA electronic annotation

Genes annotated directly (4):
- RAD18 (RAD18, E3 ubiquitin protein ligase): involved in, IEA; IBA
- UBE2V2 (ubiquitin conjugating enzyme E2 V2): involved in, IBA
- AKTIP (AKT interacting protein): involved in, IBA
- UBE2V1 (ubiquitin conjugating enzyme E2 V1): involved in, IBA

Genes annotated directly: involved in, IEA (4):
- MSH2 (mutS homolog 2)
- BRCA1 (BRCA1 DNA repair associated)
- POLH (DNA polymerase eta)
- UBE2B (ubiquitin conjugating enzyme E2 B)

Further genes annotated to more specific terms (14):
- POLQ (DNA polymerase theta)
- POLE2 (DNA polymerase epsilon 2, accessory subunit)
- POLK (DNA polymerase kappa)
- DTL (denticleless E3 ubiquitin protein ligase homolog)
- POLN (DNA polymerase nu)
- REV3L (REV3 like, DNA directed polymerase zeta catalytic subunit)
- POLD1 (DNA polymerase delta 1, catalytic subunit)
- PPP1R36 (protein phosphatase 1 regulatory subunit 36)
- PRIMPOL (primase and DNA directed polymerase)
- PCLAF (PCNA clamp associated factor)
- SPRTN (SprT-like N-terminal domain)
- MAD2L2 (mitotic arrest deficient 2 like 2)
- PCNA (proliferating cell nuclear antigen)
- REV1 (REV1, DNA directed polymerase)
